Organism: Homo sapiens
Source: miEAA, miRTarBase mature

microRNAs (36):
hsa-miR-103a-3p, hsa-miR-107, hsa-miR-1253, hsa-miR-1271-3p, hsa-miR-138-2-3p, hsa-miR-145-5p, hsa-miR-15a-5p, hsa-miR-15b-5p, hsa-miR-16-5p, hsa-miR-192-5p, hsa-miR-195-5p, hsa-miR-200c-3p, hsa-miR-215-5p, hsa-miR-218-5p, hsa-miR-3161, hsa-miR-362-5p, hsa-miR-424-5p, hsa-miR-4275, hsa-miR-451b, hsa-miR-455-5p, hsa-miR-4668-3p, hsa-miR-497-5p, hsa-miR-500a-5p, hsa-miR-500b-5p, hsa-miR-548c-3p,
hsa-miR-550a-3-5p, hsa-miR-550a-5p, hsa-miR-550b-2-5p, hsa-miR-5571-3p, hsa-miR-580-3p, hsa-miR-599, hsa-miR-6770-5p, hsa-miR-6838-5p, hsa-miR-877-3p, hsa-miR-877-5p, hsa-miR-98-5p

microRNA set: RPS6KB1
